Organism: Homo sapiens
Source: DISEASES (Jensen lab), knowledge channel; confidence from 1 to 5

Genes annotated directly: confidence 5, MedlinePlus (20):
- THPO (thrombopoietin)
- CCND1 (cyclin D1)
- IDH1 (isocitrate dehydrogenase (NADP(+)) 1)
- PWWP3A (PWWP domain containing 3A, DNA repair factor)
- LIG4 (DNA ligase 4)
- JAK2 (Janus kinase 2)
- TET2 (tet methylcytosine dioxygenase 2)
- AAMP (angio associated migratory cell protein)
- CALR (calreticulin)
- IDH2 (isocitrate dehydrogenase (NADP(+)) 2)
- FGFR3 (fibroblast growth factor receptor 3)
- FIP1L1 (factor interacting with PAPOLA and CPSF1)
- IRF4 (interferon regulatory factor 4)
- MAF (MAF bZIP transcription factor)
- MPL (MPL proto-oncogene, thrombopoietin receptor)
- FCRL4 (Fc receptor like 4)
- BRAF (B-Raf proto-oncogene, serine/threonine kinase)
- ORAI1 (ORAI calcium release-activated calcium modulator 1)
- PDGFRA (platelet derived growth factor receptor alpha)
- STIM1 (stromal interaction molecule 1)

Further genes annotated to more specific terms (9):
ABCB7, ABL1, ALAS2, BCR, PIGA, PIGT, SLC40A1, TBXAS1, TRNT1

Term: bone marrow cancer
A hematopoietic cancer that derives from the blood-forming stem cells of the bone marrow.
Identifier: DOID:4960
Synonyms: malignant bone marrow tumor; malignant neoplasm of bone marrow
Parent terms: is a hematologic cancer; is a Bone Marrow Neoplasms
Child terms with annotated genes: myelodysplastic syndrome (7); myeloid neoplasm (23)
